Regulator (lncRNA or gene): MRTFA (myocardin related transcription factor A)
Species: Homo sapiens
Database: LncTarD

Positively regulated targets (1):
- HOTAIR (HOX transcript antisense RNA): Breast cancer, transcriptional regulation, prognosis(-); PMID 28069441
